# dorsal zone olfactory bulb

Organism: Danio rerio
Source: ZFIN single-gene phenotypes, by affected structure or process
Aspect: zebrafish anatomy

Dorsal region of the glomerular layer of the olfactory bulb.

Genes whose perturbation gives this phenotype (1):
- nrp1b (neuropilin 1b): (has fewer parts of type olfactory receptor cell neuron projection) nrp1b<fh278/fh278>; p201Tg; zf1063Tg ZDB-PUB-180201-7

Identifier: ZFA:0005674
Parent terms: is a anatomical entity; is a multi-tissue structure; part of glomerular layer
